microRNA set: AGGAAAC
Species: Homo sapiens
Database: miEAA, miRBase Seed family mature

microRNAs (1):
- hsa-miR-4496
